Cardiolipin Biosynthesis
Rattus norvegicus, SMPDB, Enrichment Map gene sets

Identifier: SMP0020986
Note: members projected from human orthologs

Genes (7):
Agpat5, Cds2, Crls1, Gpam, Gpd1, Pgs1, Ptpmt1
